17963910-SuppTable1
Homo sapiens, Harmonizome dataset GeneSigDB Published Gene Signatures

Study: PMID:17963910
Link: http://genesigdb.org/genesigdb/signaturedetail.jsp?signatureId=17963910-SuppTable1
Set type: PubMedID
Association: gene-PubMedID associations by PubMedID of publication reporting gene signature
Measurement: association by data aggregation

Genes (230):
CDK6, GPNMB, GLI3, PLAGL1, MAFB, DCBLD2, TES, LUM, SYT11, SLC22A9, COL5A1, CCDC47, FEZ1, DAD1, EMILIN3, GSN, NFKB1, SERPINH1, ANKH, KRR1, TMSB10, SHC3, MT1H, ARSA, LATS2,
CSNK1A1, VAV1, SH2D2A, ATP10A, ITM2C, DEGS1, SPRY4, GSTA3, FCGRT, CCN5, C1RL, FGFR1, ACE, CGRRF1, MNT, RUNX1T1, LMO7, CNTN1, IQCK, MAP3K8, ABCB4, MXRA5, DEPDC7, XPNPEP2, CASP10,
PPHLN1, GPR176, OLFML2B, IGFBP5, KLF12, SOD2, TNFRSF18, ABCC3, COMT, AEBP1, ISLR, NFIX, MT1M, TRPA1, LAMB1, BUB1, RARB, RALBP1, GNPAT, STARD5, GSTA2, PBX1, RAP1B, NR4A3, FBLN1,
SOD3, DNMT1, ANGPTL2, TESK1, ATP9A, GREM1, GAS1, TYRO3, EXT2, SLC23A2, REST, EZH2, MFAP4, SPRYD4, RPL36, SEMA3A, EMP2, MTHFD2, UPF3A, C1R, CDON, MALAT1, ADHFE1, SLC43A2, DAB2,
RECK, FRAS1, ALG3, S100P, GABRE, PRR5, SLC9A5, GSTM5, ZDHHC5, CRYAB, ZBTB10, DNMBP, LAMA2, LGMN, PLXNA3, SLC1A3, HS3ST3B1, CLU, NF1, PLPP3, QPCT, ARNT, GREM2, CCNA2, MSC,
EPB41L1, POLR2J2, HOXA10, F10, VEGFB, CXCL8, C1QB, PGRMC1, MT1F, RHOBTB3, STEAP2, SNX27, MAD2L1, SLC35D2, FAT4, BPI, FBLN2, PRKG1, SNTA1, ARID5B, COL1A2, ACAD11, ANXA7, STAT6, SIRAL2,
FGF7, FARP2, C1S, SLC27A1, PDHX, SWAP70, ARSD, FHL1, NRN1, HIC2, ALPI, CAT, FBN1, ALDH3B1, GRIN2A, MATN2, CDC6, PHYH, P2RX4, MAPK7, NET1, PPP1R9B, MT1G, UGCG, TCF7L2,
RUNX1, SETBP1, SLC20A1, PLAUR, SIRPA, IL1R1, MXD4, SASH1, KITLG, PCDH18, ASGR1, PAPPA, COTL1, LRIG3, DIP2C, PCDHB15, CCND2, TP53INP1, VAMP5, CAVIN3, ATP8A1, CDCA5, MT1X, RARG, CXCL1,
KAT6B, PPM1D, PLCD1, STAT5B, STAT1, PIK3R1, HSD3B7, CXCL12, JUNB, DMPK, LYNX1, PDGFRA, THRA, EGFR, PPP1R1A, LPIN1, NNMT, MEG3, KIF1B, HAL, MGAT3, FABP3, SLC6A1, CAMLG, MFGE8,
CASP1, ZFP36L1, PRDM2, IRX3, LRRFIP2
